DNA-binding transcription factor activity
Mus musculus, Gene Ontology annotations

A transcription regulator activity that modulates transcription of gene sets via selective and non-covalent binding to a specific double-stranded genomic DNA sequence (sometimes referred to as a motif) within a cis-regulatory region. Regulatory regions include promoters (proximal and distal) and enhancers. Genes are transcriptional units, and include bacterial operons.

Identifier: GO:0003700
Synonyms: DNA binding transcription factor activity; gene-specific transcription factor activity; sequence-specific DNA binding transcription factor activity
Parent terms: is a transcription regulator activity
Child terms with annotated genes: DNA-binding transcription factor activity, RNA polymerase II-specific (1145); DNA-binding transcription activator activity (507); DNA-binding transcription repressor activity (309); ligand-modulated transcription factor activity (61)
Aspect: molecular function
Further genes annotated only to more specific terms: 574
Evidence codes: IBA biological aspect of ancestor; IDA direct assay; IEA electronic annotation; IGI genetic interaction; IMP mutant phenotype; IPI physical interaction; ISA sequence alignment; ISO sequence orthology; ISS sequence or structural similarity; NAS non-traceable author statement; TAS traceable author statement

Genes annotated directly (313):
- Aff1 (AF4/FMR2 family, member 1): enables, TAS PMID:11923441
- Aff3: enables, TAS PMID:11923441; IDA (part of regulation of DNA-templated transcription; has input Mdga2) PMID:25162227; IMP (part of regulation of DNA-templated transcription; has input Mdga2) PMID:25162227
- Ahr: enables, TAS PMID:11025203; IDA PMID:1313028; IDA PMID:28396409; IDA PMID:8215422; 2 more
- Alx1: enables, IDA PMID:9847249; ISO
- Alx4: enables, IDA PMID:11696550; IDA PMID:9786416; IDA PMID:9847249
- Ar: enables, IDA PMID:12145204; IDA PMID:14576337; IDA PMID:16254014; IEA; 2 more
- Arap1: enables, ISS
- Arnt: enables, TAS PMID:11025203; IDA PMID:15363889; IDA PMID:28602820; IEA; 1 more
- Arnt2: enables, IDA PMID:8657146; IEA
- Ascl1: enables, IDA PMID:17141158; IDA PMID:24243019; IEA; ISO
- Atf2: enables, IEA; ISO PMID:8798441
- Atf4 (activating transcription factor 4): enables, IMP PMID:12667446; IDA PMID:15109498; IDA PMID:23624402; IDA PMID:23663782; 2 more
- Atoh8: enables, IDA PMID:23938248; IEA; IBA; ISO
- Bach1: enables, IDA PMID:19170764; IDA PMID:8887638; IEA
- Bach2: enables, IDA PMID:8887638; IEA
- Barx2 (BarH-like homeobox 2): enables, IDA PMID:15800003
- Batf: enables, IDA PMID:19578362; IDA PMID:21572431; IDA PMID:22983707; IDA PMID:22992523; 2 more
- Bmal1: enables, IDA PMID:12024206; IDA PMID:31294688; IDA PMID:9704006; IEA; 1 more
- Bsx: enables, IDA PMID:17353277
- Cdx1: enables, IDA PMID:22015720; IBA
- Cdx2: enables, IDA PMID:16325584; IDA PMID:22015720; IBA; ISO; 1 more
- Cebpa (CCAAT/enhancer binding protein alpha): enables, NAS PMID:15664994; IDA PMID:17213233; IEA; ISO
- Ciao1: enables, TAS PMID:10438340
- Clock: enables, IDA PMID:12024206; IDA PMID:22653727; IEA; ISA PMID:11707566
- Creb1: enables, IDA PMID:12220541; IEA; ISO; ISO PMID:8798441
- Creb3l1: enables, IEA; ISS PMID:10350641
- Crx: enables, IDA PMID:15689355; IDA PMID:16574740; IEA
- Csrnp1: enables, IDA PMID:17726538
- Csrnp2: enables, IDA PMID:17726538
- Csrnp3: enables, IDA PMID:17726538
- Dach1: enables, IDA PMID:14628042
- Ddit3: enables, IMP PMID:15601821; IDA PMID:23624402; IEA; ISO
- Dmbx1: enables, IDA PMID:12055180
- Drgx: enables, TAS PMID:11498051
- E2f1: enables, IDA PMID:10779331; IDA PMID:11095619; IDA PMID:14667810; IDA PMID:15722552; 2 more
- E2f2: enables, IDA PMID:11095619
- E2f3: enables, IDA PMID:11980909
- E2f4: enables, TAS PMID:10983976; IDA PMID:15574595; IDA (part of regulation of transcription by RNA polymerase II; part of UV-damage excision repair) PMID:19644500; IEA; 1 more
- E2f5: enables, IDA PMID:11591818; ISO (has input Trp73) PMID:31028178
- E2f6: enables, IDA PMID:15574595
- E2f7: enables, IDA PMID:12893818; IDA PMID:22180533; IMP PMID:22516201; IMP PMID:23064266; 2 more
- E2f8: enables, IMP PMID:22516201; IMP PMID:23064264; IMP PMID:23064266; IEA; 1 more
- Ebf1: enables, IDA PMID:14594818; IEA
- Ecsit: enables, IDA PMID:14633973
- Egr1: enables, IDA PMID:12689920; ISO; IEA
- Egr2: enables, IDA PMID:10068633; IMP PMID:10704452; IDA PMID:17938205; IDA PMID:8093858; 2 more
- Elf3: enables, IDA PMID:11893733; IMP PMID:11984530; IEA
- Elk1: enables, IDA PMID:12473665; IEA; ISS; ISO
- Elk3 (ETS transcription factor ELK3): enables, IDA PMID:12975317; IEA
- Eomes: enables, TAS (occurs in epiblast) PMID:26494787; IEA
- Epas1: enables, IDA PMID:12464608; IEA; ISO
- Esrra: enables, IDA PMID:18234909; IEA; ISO
- Esrrb (estrogen related receptor, beta): enables, IDA PMID:18662995; IDA PMID:23169531; IDA PMID:23508100; IDA PMID:26206133; 2 more
- Ets1: enables, IDA PMID:12119294; IEA; ISS; ISO
- Etv1: enables, TAS PMID:10850491; IEA
- Etv6: enables, IDA PMID:12527908; IEA
- Fos: enables, IMP PMID:11925568; IDA PMID:12220541; IEA; ISO
- Foxa1 (forkhead box A1): enables, IDA PMID:10049364; IEA; ISO
- Foxa2: enables, IDA (has input Wnt7b) PMID:11914369; IDA PMID:12488434; IDA (has input Tbx1) PMID:22921202; IEA; 1 more
- Foxc1: enables, IDA PMID:18579532; IEA; ISS; ISO; 1 more
- Foxc2: enables, IMP PMID:18187037; IDA PMID:18579532; IEA
- Foxd3: enables, IDA PMID:8798505; IEA
- Foxe3: enables, IEA; ISO; ISO PMID:10652278; ISS PMID:25504734
- Foxf2: enables, IDA PMID:9676429; IEA; ISO
- Foxh1: contributes to, IEA; ISO | enables, IDA PMID:9702197; IEA
- Foxk2: enables, IDA PMID:29861159; IDA PMID:30700909; IEA
- Foxl1: enables, IDA PMID:19049965; TAS PMID:9203584; IEA
- Foxl2: enables, IDA PMID:12943993; TAS PMID:9620855; IEA
- Foxm1: enables, IEA; IBA; ISO; ISS PMID:10523841
- Foxo1: enables, IDA PMID:12488434; IEA; ISO
- Foxo3: enables, IDA PMID:14966295; IDA PMID:15322035; IDA PMID:18054315; IDA PMID:18054316; 2 more
- Foxp1: enables, IDA (occurs in lung; has input Pdpn) PMID:17428829; IDA PMID:19797899; TAS (occurs in corpus striatum) PMID:26494785; TAS (occurs in hippocampus) PMID:26494785; 1 more
- Foxp2: enables, IDA (occurs in lung; has input Pdpn) PMID:17428829; IEA; ISO
- Foxp3: enables, IDA (occurs in CD4-positive, alpha-beta T cell; has input Ifng) PMID:17028180; IDA (occurs in CD4-positive, alpha-beta T cell; has input Ctla4) PMID:17028180; IDA (occurs in CD4-positive, alpha-beta T cell; has input Tnfrsf18) PMID:17028180; IDA (occurs in CD4-positive, alpha-beta T cell; has input Il2) PMID:17028180; 4 more
- Gata3: enables, IDA PMID:24831988; IEA; ISO
- Gata4: contributes to, IEA; ISO | enables, IDA PMID:15082719; IDA PMID:9738004; IEA
- Gata6: enables, IDA (has input Wnt7b) PMID:11914369; IDA PMID:16621466; IDA PMID:17164424; IEA; 1 more
- Gcm1: enables, TAS PMID:12297286; ISO; IEA
- Gcm2: enables, TAS PMID:10910362
- Gli2: enables, IDA PMID:16880529; IEA; ISO
- Gli3: enables, IDA PMID:11053430; IEA; ISO
- Glis2: enables, IEA; ISS PMID:11262234
- Glis3: enables, IDA PMID:14500813
- Gmeb1: enables, IDA PMID:10692587
- Gpbp1: enables, IDA PMID:14612417; IBA
- Grhl1: enables, IEA; ISA PMID:12175488
- Grhl2: enables, IDA PMID:20978075; IDA PMID:22696678; IDA PMID:22955271; IEA; 1 more
- Gtf2ird1: enables, IDA PMID:10861001; IBA; IEA
- Hand2: enables, TAS (part of cardiac right ventricle morphogenesis; part of cardiac muscle cell differentiation) PMID:27783597
- Helt: enables, IDA PMID:14764602
- Hes6: enables, IDA PMID:11959828
- Hey1: enables, ISO; ISS PMID:10860664
- Hey2: enables, IDA PMID:15485867; IEA; ISO; ISS PMID:10860664
- Heyl: enables, ISS; IEA; ISO; ISS PMID:10860664
- Hhex: enables, IDA PMID:11139473
- Hic1: enables, ISS; ISO
- Hif1a: enables, IDA PMID:15456877; IEA; ISO; ISO PMID:11782478
- Hif3a: enables, IPI with UniProtKB:P35869 PMID:9840812; ISO; IEA
- Hinfp: enables, IMP PMID:19590016; IEA; ISO
- Hivep2: enables, TAS PMID:11668343
- Hnf1a: enables, IDA PMID:11121425; IDA PMID:11269503; IDA PMID:11279518; IDA PMID:12367519; 9 more
- Hnf1b: enables, IDA PMID:12367519; IDA PMID:15067314; IDA PMID:15509593; IDA PMID:15647252; 5 more
- Hnf4a: enables, IDA PMID:15761495; IDA PMID:16498401; IEA; ISO; 1 more
- Hoxa13: enables, IDA PMID:16314414
- Hoxa3: enables, IDA PMID:21170035; IEA
- Hoxa7: enables, IDA PMID:7911971; IEA
- Hoxb5: enables, IDA PMID:12897140; IEA
- Hoxd10: enables, IDA PMID:1756725
- Hoxd13: enables, IDA PMID:16314414; IDA PMID:23995701
- Hoxd9: enables, IDA PMID:1756725; IBA
- Ikzf1: enables, IMP PMID:23071339; IDA PMID:7969165; IBA
- Ikzf2 (IKAROS family zinc finger 2): enables, IBA; ISO
- Irf1: enables, IDA PMID:14568984; IDA (has input C1ra) PMID:17159910; IEA; ISO (part of regulation of transcription by RNA polymerase II; has input Tlr3) PMID:28894029
- Irf2: enables, IMP (part of regulation of transcription by RNA polymerase II; has input Tlr3) PMID:28970238; IEA; ISO; ISO (part of regulation of transcription by RNA polymerase II; has input Tlr3) PMID:28970238
- Irf4: enables, IDA PMID:22983707; IDA PMID:22992523; IDA PMID:22992524; IEA
- Irf6: enables, IDA PMID:19036739; IEA
- Irf8: enables, TAS PMID:12393690; IEA
- Klf1: enables, IMP (part of positive regulation of gene expression; part of erythrocyte differentiation) PMID:22835905
- Klf11: enables, IDA PMID:14697507
- Klf12: enables, IDA PMID:16615998; IEA; ISO PMID:16615998
- Klf15: enables, IDA PMID:12097321; IEA
- Klf16: enables, IDA PMID:11390978
- Klf17: enables, IDA PMID:19801974
- Klf2: enables, IDA PMID:7565748; ISS; IEA; ISO
- Klf4: enables, IDA PMID:17130451; ISO; IEA
- Klf5: enables, IMP PMID:12101409
- Klf7: enables, IDA PMID:15964824; IEA
- Klf9: enables, IDA (has input Cyp26a1; directly positively regulates retinoic acid 4-hydroxylase activity) PMID:29781215
- Lbx1 (ladybird homeobox 1): enables, IDA PMID:15528197
- Lef1: enables, IDA PMID:11696550; IDA (has input Dll1) PMID:15545629; IDA PMID:16936075; ISO
- Lhx1: enables, IMP PMID:11291865; IMP PMID:16216236; IGI with Lhx5 PMID:17166926; IMP PMID:17610272; 2 more
- Lhx6: enables, NAS PMID:10393337
- Maf (MAF bZIP transcription factor): enables, IDA PMID:12835653; IEA
- Mafk: enables, IDA PMID:12220541; IDA PMID:8887638; IDA PMID:9240432; IEA
- Max: enables, IBA; ISO
- Mecom: enables, IDA PMID:15889140; IDA PMID:19767769; IEA; ISO
- Mef2a: enables, IDA PMID:12130539; IDA PMID:9738004; IEA; ISO
- Mef2b: enables, IDA PMID:12130539
- Mef2c: enables, IDA PMID:12130539; ISO
- Mef2d: enables, IDA PMID:12130539
- Meox1: enables, IDA PMID:15024065; IDA PMID:22206000; IEA
- Mesp1: enables, IMP PMID:18297060; IEA; ISO
- Mesp2: enables, IDA (has input Lfng) PMID:15902259; IEA
- Mga (MAX gene associated): enables, TAS PMID:10601024; IEA
- Mitf: enables, IDA PMID:12235125; IDA PMID:14575687
- Mlxipl: enables, IBA; ISO
- Mnt: enables, IMP PMID:12970171; IMP PMID:16103876; IEA
- Mrtfa: enables, IDA PMID:17991879
- Mrtfb: enables, IDA PMID:17991879
- Mtf1 (metal response element binding transcription factor 1): enables, IDA PMID:10952993; IEA
- Myb: enables, IDA PMID:12628004; IMP PMID:12660151
- Myod1: enables, IDA PMID:12037670; IDA PMID:12486129; IDA (occurs in myoblast; has input Dubr) PMID:25686699; IDA (part of skeletal muscle cell differentiation; part of skeletal muscle tissue regeneration; part of positive regulation of transcription by RNA polymerase II; occurs in nucleus) PMID:26658965; 1 more
- Myog: enables, IDA PMID:12486129; IDA PMID:21465538
- Mypop: enables, IDA PMID:15615774
- Myrf: enables, TAS PMID:19596243; IEA; IBA
- Myt1l: enables, IDA PMID:24243019
- Nanog: enables, IMP PMID:22988117; ISO
- Neurod2: enables, IDA PMID:20346398
- Neurog3: enables, IDA PMID:16511571
- Nfat5: enables, TAS PMID:11233530; IEA
- Nfatc2: enables, IDA (has input Ghrh) PMID:15319455; IEA
- Nfatc3: enables, IDA PMID:16260608; IDA PMID:16998587; IEA
- Nfatc4 (nuclear factor of activated T cells, cytoplasmic, calcineurin dependent 4): enables, IDA PMID:12796475; IDA PMID:21880741; IEA; ISO
- Nfe2l2: enables, IDA PMID:12220541; IDA PMID:14517290; IDA PMID:9240432; IEA; 1 more
- Nfkb2: enables, IDA PMID:22880094; IEA
- Nfya: enables, IDA PMID:12659851; IDA PMID:15601870; IEA
- Nfyb: enables, IDA PMID:15601870
- Nfyc (nuclear transcription factor-Y gamma): enables, IDA PMID:15601870
- Nkx2-1: enables, IDA PMID:11733512; IDA (has input Wnt7b) PMID:11914369; IDA PMID:17164424; IDA PMID:18786357; 3 more
- Nkx2-2 (NK2 homeobox 2): enables, IDA PMID:14573534; IDA (has input Pdx1) PMID:14701942
- Nkx2-5: contributes to, ISO | enables, IDA PMID:11572777; IDA PMID:16510504; IDA PMID:8900044; ISO; 1 more
- Nkx3-1: enables, IDA PMID:10993896; IMP (has input UniProtKB:P63267) PMID:18296735; IEA; ISO
- Nkx6-1: enables, TAS PMID:10938085; ISO; IEA
- Nkx6-2: enables, IDA PMID:8096811
- Nobox: enables, IMP (occurs in ovary) PMID:17494914; IEA
- Nr1d1: enables, IDA PMID:12150932; IDA PMID:7838158; IEA
- Nr1d2: enables, IDA PMID:7838156; IDA PMID:7838158; IEA
- Nr1h2: enables, IDA PMID:14739254; IGI with Rxra PMID:7760852; IEA
- Nr1h3: enables, IDA PMID:14739254; IEA
- Nr1h4: enables, IGI with Rxra PMID:7760852; IEA
- Nr2e3: enables, IDA PMID:15689355; IEA
- Nrf1: enables, TAS PMID:11134350; IEA
- Nrl: enables, IMP PMID:11694879; IDA PMID:15689355; IEA
- Olig1: enables, ISS PMID:10719889
- Olig2: enables, IDA PMID:14573534; IEA; ISS PMID:10719889
- Onecut1: enables, IDA PMID:10825208
- Onecut2: enables, IDA (has input Neurog3) PMID:17400205
- Onecut3 (one cut domain, family member 3): enables, IDA (has input Pdx1) PMID:11944891; IDA (has input Mitf) PMID:11944891; IDA (has input Hnf4a) PMID:11944891; IDA (has input Gck) PMID:11944891; 2 more
- Otx2: enables, TAS PMID:26494787; IEA
- Ovol1: enables, TAS PMID:9808631
- Ovol2: enables, ISS PMID:9468311
- Pax1: enables, TAS PMID:10197584
- Pax2: enables, TAS PMID:10197584; ISS; ISO
- Pax3: enables, TAS PMID:10197584
- Pax4: enables, TAS PMID:10197584; IMP PMID:9121556
- Pax5: enables, IDA PMID:14594818
- Pax6: enables, TAS PMID:10197584; IDA PMID:18287938
- Pax7: enables, TAS PMID:10197584; IDA PMID:34059674; IEA; ISO
- Pax8: enables, TAS PMID:10197584; ISS; IEA; ISO
- Pax9 (paired box 9): enables, TAS PMID:10197584
- Pdx1: enables, IDA PMID:15486225; IEA; ISO
- Pitx2: enables, IDA (has input Plod2) PMID:11157981; IDA PMID:12464179; IEA; ISO
- Pou1f1: enables, IDA PMID:11891224; IEA; ISO
- Pou2f2: enables, IDA PMID:11937630; IDA PMID:14978099; IDA PMID:23045607; IEA; 1 more
- Pou3f2: enables, IDA PMID:24243019; IEA; ISO
- Pou4f1: enables, IMP PMID:12810599; IEA
- Pou4f2: enables, TAS PMID:11163266; IEA; ISS PMID:8166682
- Pou4f3 (POU domain, class 4, transcription factor 3): enables, IDA PMID:15465029; IEA
- Pou5f1: enables, IDA PMID:12665572; IDA PMID:1967980; IDA PMID:1972777; IMP PMID:23376973; 4 more
- Ppara: enables, IMP PMID:16271724; IEA; ISO
- Pparg: enables, IDA PMID:12037571; IDA PMID:21035761; IEA; ISO
- Prdm10: enables, ISS (has input UniProtKB:Q8NFG4); IBA; ISO
- Preb: enables, ISS PMID:10704286
- Prox1: enables, NAS PMID:19091769
- Pura: enables, IDA PMID:15282343
- Purb: enables, IDA PMID:15282343
- Rara: enables, IDA PMID:15528198; IDA PMID:8152920; IEA; ISO
- Rarb: enables, IDA PMID:8152920; IEA
- Rarg: enables, IDA PMID:18439490; IEA
- Rel: enables, IDA PMID:14568984; IEA
- Rela: enables, IDA PMID:14568984; IMP PMID:29813070; IEA; ISO
- Relb: enables, IDA (part of non-canonical NF-kappaB signal transduction; occurs in T cell) PMID:23583643; IDA PMID:30037996; IEA
- Rest: enables, ISS; ISO; IEA
- Rfx2: enables, IMP PMID:26162102; IMP PMID:26853561; IEA; ISO
- Rfx3: enables, IDA PMID:20413507; IEA
- Rora: enables, IDA PMID:22753030; IDA PMID:7838156; IEA; ISO
- Rorb: enables, IDA PMID:16574740; IEA; ISO
- Rorc: enables, IDA PMID:21853531; IDA PMID:22753030; IEA
- Rreb1: enables, IDA PMID:21159816; IEA
- Runx1: enables, IDA PMID:12807883; IEA; ISO
- Runx2: enables, IDA PMID:12551949; TAS PMID:12807883; IDA PMID:15030764; IDA (directly positively regulates DNA-binding transcription activator activity, RNA polymerase II-specific; directly positively regulates alkaline phosphatase activity; directly positively regulates integrin binding) PMID:20551513; 2 more
- Rxra: enables, IGI with Nr1h2 PMID:7760852; IGI with Nr1h4 PMID:7760852; IEA; ISO
- Satb1: enables, IDA PMID:12692553; IEA
- Six1: enables, IDA PMID:15955062; IEA; ISO
- Six2: enables, IDA PMID:15327782
- Six4: enables, IDA PMID:14966291; IDA PMID:15955062
- Smad1 (SMAD family member 1): enables, IDA PMID:14633973; IDA (has input Tbx3) PMID:16556916; IEA; ISO
- Smad2: contributes to, ISO | enables, IEA; ISO
- Smad3: contributes to, IEA; ISO | enables, IDA PMID:12943993; ISO; IEA
- Smad4: contributes to, IEA; ISO | enables, IDA PMID:12943993; IDA PMID:14633973; IDA (has input Tbx3) PMID:16556916; ISO
- Snai3: enables, IDA PMID:10606664
- Sohlh1: enables, IDA PMID:16690745; IEA
- Sox10: enables, IMP PMID:17084361; IDA PMID:24204311; IDA PMID:27532821; ISO; 1 more
- Sox11: enables, IDA PMID:21527504; ISO; IEA
- Sox17 (SRY (sex determining region Y)-box 17): enables, IDA PMID:19515696
- Sox18: enables, IDA PMID:10742113; IDA PMID:12446692; IDA PMID:14634005; IDA PMID:7651823
- Sox2: enables, IDA PMID:12665572; IDA PMID:16932809; IDA PMID:17097055; IDA PMID:23169531; 4 more
- Sox21: enables, IDA PMID:12446692
- Sox30: enables, IDA PMID:29848638
- Sox4: enables, IDA PMID:21527504; ISS; IEA; ISO
- Sox5: enables, IDA PMID:17084361; IGI with Sox6 PMID:9755172
- Sox6: enables, IDA PMID:12446692; IDA PMID:17084361; IGI with Sox5 PMID:9755172; ISO
- Sox7: enables, IDA PMID:15082719; IDA PMID:19515696; IEA; ISO
- Sox8 (SRY (sex determining region Y)-box 8): enables, IDA PMID:10684944; IDA PMID:12732652; IMP PMID:17084361; IEA
- Sox9: enables, IMP PMID:17084361; IDA PMID:9755172; ISO; IEA
- Sp1: enables, IMP PMID:12119294; IDA PMID:1524678; IDA PMID:15282343; IDA PMID:15589828; 2 more
- Sp3: enables, TAS PMID:15282343
- Spen: enables, IDA PMID:10451362
- Spi1: enables, IDA PMID:11980719; IDA PMID:14962908; IMP (has input Itgax; occurs in myeloid dendritic cell) PMID:28338898; IMP (happens during pro-T cell differentiation) PMID:30171019; 5 more
- Spib: enables, IDA PMID:11980719; IEA
- Spz1: enables, TAS PMID:11165476; IEA
- Srebf1: enables, IEA; ISO; ISS PMID:16407292
- Srebf2: enables, IDA (has input Acss2) PMID:11739104; IDA PMID:12242332
- Srf: enables, IDA PMID:12525493; IDA PMID:12732141; IDA (has input Cdk16) PMID:20534669; IDA PMID:24732378; 3 more
- Ss18l1: enables, ISO PMID:14716005
- Stat1: enables, IMP PMID:15485925; IDA (has input Ciita; occurs in epithelial cell of small intestine; part of regulatory T cell differentiation) PMID:37327784; IEA; ISO
- Stat3: enables, IMP PMID:28065600; IEA; ISO
- Tbr1 (T-box brain transcription factor 1): enables, IDA PMID:14999075; IEA
- Tbx19: enables, IDA PMID:11447259; IEA
- Tbx2: enables, IDA PMID:15843407; IEA
- Tbx20: enables, TAS PMID:11118890; IDA PMID:14978031; IDA PMID:15843407; IEA
- Tbx3: enables, IDA PMID:17473172; IEA
- Tbx5: enables, IDA PMID:11555635; IDA PMID:11572777; IDA PMID:12490567; IDA PMID:14978031; 3 more
- Tcerg1: enables, ISS PMID:10578054
- Tcf3: enables, IDA (positively regulates RNA polymerase activity) PMID:16673016; TAS PMID:8001124; ISS; ISO
- Tcf7: enables, IDA PMID:12235125
- Tcf7l1: enables, IDA PMID:16894029
- Tead1: enables, IDA PMID:14762206; IDA (part of positive regulation of DNA-templated transcription; has input Klf2; has input Bzw2; has input Rem2; has input Nucleolin) PMID:26902285; IEA; ISO
- Tead4: enables, IDA (part of positive regulation of DNA-templated transcription; has input Rpl13; has input Rem2) PMID:26902285; IEA; ISO
- Tfap2a: enables, IDA PMID:11522791; IDA PMID:15475956; IEA
- Tfap2c: enables, IDA PMID:15475956; IMP PMID:38243114; IMP PMID:9765260; IEA
- Tfdp1: enables, IDA PMID:14667810
- Tfdp2: enables, IDA PMID:11591818
- Tfe3: enables, IDA PMID:16936731; IDA PMID:27913603; ISO
- Tfeb: enables, IDA PMID:16936731; IEA; ISO
- Thrb: enables, TAS PMID:9927422; IEA
- Tlx2: enables, IEA; ISA PMID:8099440
- Trp53: enables, IDA PMID:12135983; IDA PMID:16044147; IDA PMID:16098148; IEA; 1 more
- Trp73 (transformation related protein 73): enables, IDA PMID:16044147; IEA; ISO; ISO PMID:15678106
- Twist1: enables, IDA PMID:17893140
- Twist2: enables, IDA PMID:7589808
- Usf1: enables, IDA PMID:15466854; IEA
- Vax1: enables, IMP PMID:10601035
- Vdr (vitamin D (1,25-dihydroxyvitamin D3) receptor): contributes to, IEA; ISO | enables, IEA
- Wt1: enables, IDA (has input Egr1) PMID:8530339
- Yy1: enables, IDA PMID:11861914
- Zbtb24: enables, NAS PMID:15526281
- Zbtb7a: enables, IDA PMID:15662416; IMP PMID:29813070; ISO; IEA
- Zbtb7b: enables, IDA PMID:8702912
- Zfp148: enables, IDA PMID:9030551; IBA
- Zfp24: enables, TAS PMID:20080941; IEA
- Zfp281: enables, IMP PMID:21915945; IMP PMID:22988117; ISS; IBA; 2 more
- Zfp322a: enables, IDA PMID:24550733
- Zfp410: enables, IBA; IEA; ISO
- Zfp628 (zinc finger protein 628): enables, IDA PMID:15556296; IMP PMID:31932482; IEA
- Zfp639: enables, ISS; IBA; IEA; ISO
- Zgpat: enables, ISS; ISO
- Zic1 (zinc finger protein of the cerebellum 1): enables, IDA PMID:11053430; IDA PMID:15465018
- Zic2: enables, IDA PMID:11053430; IDA PMID:15465018
- Zic3: enables, IDA PMID:11053430; IEA; ISO
- Zic5: enables, IDA PMID:15465018
- Zkscan3: enables, ISS; ISO
- Zscan10: enables, TAS PMID:16971461; TAS PMID:17628018; IMP PMID:19740739; IEA

Genes annotated directly: enables, ISO (12):
- Tcf12 (transcription factor 12)
- Tstd1 (thiosulfate sulfurtransferase (rhodanese)-like domain containing 1)
- Zfp174 (zinc finger protein 174)
- Zfp746 (zinc finger protein 746)
- Sp4 (trans-acting transcription factor 4)
- Alx3 (aristaless-like homeobox 3)
- Klf6 (Kruppel-like transcription factor 6)
- Zbtb16 (zinc finger and BTB domain containing 16)
- Tcf7l2 (transcription factor 7 like 2, T cell specific, HMG box)
- Zbtb38 (zinc finger and BTB domain containing 38)
- Zfp438 (zinc finger protein 438)
- Lmx1b (LIM homeobox transcription factor 1 beta)

Genes annotated directly: enables, IEA; ISO (59):
Ascl2 Atf3 Atf6 Atf6b Bcl6 Bmal2 Creb3 Ctcf Elf2 Fev Fosb Fosl2 Foxa3 Foxe1 Foxi1 Foxk1 Gata1 Gata2 Gata5 Hoxa5 Hoxc13 Irf3 Jdp2 Jun Junb
Jund Mafa Myc Neurod1 Nfic Nfil3 Nkx2-6 Nkx2-9 Nr2c2 Nr2f1 Nr2f2 Nr2f6 Nr3c1 Nr3c2 Nr5a1 Pitx1 Pitx3 Pou3f1 Pou3f3 Pou3f4 Ppard Stat2 Stat5a Stat5b Stat6
Tal1 Tcf4 Tead2 Tead3 Thra Trp63 Zbtb17 Zfp105 Zhx1

Genes annotated directly: enables, IEA (174):
Atf1, Atf7, Batf2, Batf3, Bmyc, Carf, Cebpb, Cebpd, Cebpe, Creb3l2, Creb3l3, Creb3l4, Crebl2, Crebrf, Crebzf, Crem, Dbp, Ebf2, Ebf3, Ebf4, Egr3, Ehf, Elf4, Elf5, Elk4,
Erf, Erfl, Erg, Esr1, Esr2, Esrrg, Ets2, Etv2, Etv3, Etv3l, Etv4, Fli1, Fosl1, Foxb1, Foxb2, Foxd1, Foxd2, Foxd4, Foxf1, Foxg1, Foxi2, Foxi3, Foxj1, Foxj2, Foxj3,
Foxl3, Foxn1, Foxo6, Foxp4, Foxq1, Foxr1, Foxr2, Foxs1, Gabpa, Gli1, Gm5141, Grhl3, Gsx1, Gsx2, Hlf, Hnf4g, Hoxa1, Hoxa2, Hoxa4, Hoxa6, Hoxb1, Hoxb2, Hoxb3, Hoxb4, Hoxb6,
Hoxb7, Hoxb8, Hoxc4, Hoxc5, Hoxc6, Hoxc8, Hoxd1, Hoxd3, Hoxd4, Hoxd8, Hsfy2, Insm2, Irf5, Irf7, Irf9, Mafb, Maff, Mafg, Msgn1, Mycl, Mycn, Mycs, Nfatc1, Nfe2, Nfe2l1,
Nfe2l3, Nfia, Nfib, Nfilz, Nfix, Nfx1, Nfxl1, Nkx2-4, Npas2, Nr1h5, Nr1i2, Nr1i3, Nr2c1, Nr2e1, Nr4a1, Nr4a2, Nr4a3, Nr6a1, Otx1, Pbx1, Pbx2, Pbx3, Pbx4, Pgr, Plagl2,
Pou2f1, Pou2f3, Pou5f2, Pou6f1, Pou6f2, Prdm16, Rbpj, Rbpjl, Rfx1, Rfx4, Rfx5, Rfx6, Rfx7, Rfx8, Runx3, Rxrb, Rxrg, Satb2, Sim1, Sim2, Sohlh2, Spdef, Spic, T, Tbx1,
Tbx10, Tbx15, Tbx18, Tbx21, Tbx22, Tbx4, Tbx6, Tcfl5, Tef, Tfap2d, Tfap2e, Tfcp2, Tfcp2l1, Tlx1, Tlx3, Trps1, Ubp1, Zeb1, Zfp202, Zfp341, Zfp773, Zkscan2, Zscan12, Zscan26

Genes annotated directly: enables, IEA; ISS; ISO (12):
Nr5a2 Etv5 Creb5 Foxo4 Atf5 Meox2 Xbp1 Elf1 Insm1 Nfkb1 Tfap2b Stat4

Genes annotated directly: enables, IBA (57):
- Zbed3 (zinc finger, BED type containing 3)
- Hoxb9 (homeobox B9)
- Gm2381 (predicted gene 2381)
- Ikzf3 (IKAROS family zinc finger 3)
- Thap1 (THAP domain containing, apoptosis associated protein 1)
- Mnx1 (motor neuron and pancreas homeobox 1)
- Zfp142 (zinc finger protein 142)
- Mlx (MAX-like protein X)
- Zfp683 (zinc finger protein 683)
- Zfp335 (zinc finger protein 335)
- Zfp853 (zinc finger protein 853)
- Zfp462 (zinc finger protein 462)
- Zfp2 (zinc finger protein 2)
- Zfp64 (zinc finger protein 64)
- Fezf1 (Fez family zinc finger 1)
- Zfp296 (zinc finger protein 296)
- Zfp407 (zinc finger protein 407)
- Zfp691 (zinc finger protein 691)
- Zfp362 (zinc finger protein 362)
- Zfp865 (zinc finger protein 865)
- 2010315B03Rik (RIKEN cDNA 2010315B03 gene)
- Zfp740 (zinc finger protein 740)
- Zfp652 (zinc finger protein 652)
- Bcl11a (BCL11 transcription factor A)
- Pknox1 (Pbx/knotted 1 homeobox)
- Zfp282 (zinc finger protein 282)
- Gtf2i (general transcription factor II I)
- Bcl11b (B cell leukemia/lymphoma 11B)
- Gfi1 (growth factor independent 1 transcription repressor)
- Hoxa9 (homeobox A9)
- Zfp710 (zinc finger protein 710)
- Gpbp1l1 (GC-rich promoter binding protein 1-like 1)
- Zfp408 (zinc finger protein 408)
- Zfp521 (zinc finger protein 521)
- Zfp366 (zinc finger protein 366)
- Pknox2 (Pbx/knotted 1 homeobox 2)
- Zfp821 (zinc finger protein 821)
- Zup1 (zinc finger containing ubiquitin peptidase 1)
- Zfp711 (zinc finger protein 711)
- Hoxc9 (homeobox C9)
- E4f1 (E4F transcription factor 1)
- Zfp395 (zinc finger protein 395)
- Zfp382 (zinc finger protein 382)
- Pogz (pogo transposable element with ZNF domain)
- Mlxip (MLX interacting protein)
- Zfp697 (zinc finger protein 697)
- Zfp646 (zinc finger protein 646)
- Ikzf5 (IKAROS family zinc finger 5)
- Zfp827 (zinc finger protein 827)
- Prdm1 (PR domain containing 1, with ZNF domain)
- Ikzf4 (IKAROS family zinc finger 4)
- Zfp212 (Zinc finger protein 212)
- Cdx4 (caudal type homeobox 4)
- Prdm11 (PR domain containing 11)
- Zfp667 (zinc finger protein 667)
- Zfp524 (zinc finger protein 524)
- Zfp704 (zinc finger protein 704)

Genes annotated directly: enables, ISO; IEA (5):
Barhl2 Gsc2 Usf2 Zfp354a Zfp367

Genes annotated directly: enables, ISS; IEA; ISO (5):
Ahdc1 Cramp1 Zbtb14 Zfp219 Zhx3

Genes annotated directly: enables, IEA; IBA (9):
- Hsf2 (heat shock factor 2)
- Myrfl (myelin regulatory factor-like)
- Hsf5 (heat shock transcription factor family member 5)
- Foxn2 (forkhead box N2)
- Foxn3 (forkhead box N3)
- Foxn4 (forkhead box N4)
- Hsf4 (heat shock transcription factor 4)
- Hsf1 (heat shock factor 1)
- Hsf3 (heat shock transcription factor 3)

Shown not to apply (1):
- Cebpg (CCAAT/enhancer binding protein gamma)

Complexes and other annotated entities (4):
- PPARgamma-NCOA2 activated nuclear receptor complex: enables, ISS
- SMAD2-SMAD3-SMAD4 complex: enables, NAS PMID:35359452
- SIN3A histone deacetylase complex, ES cell-specific variant: enables, NAS PMID:22865885
- Myc-Max transcriptional activator complex: enables, IDA PMID:20434984
